positive regulation of cytokinesis
Saccharomyces cerevisiae S288C, Gene Ontology annotations

Any process that activates or increases the frequency, rate or extent of the division of the cytoplasm of a cell, and its separation into two daughter cells.

Identifier: GO:0032467
Synonyms: up regulation of cytokinesis; up-regulation of cytokinesis; upregulation of cytokinesis
Parent terms: is a regulation of cytokinesis; is a positive regulation of cell division; is a positive regulation of cell cycle process
Regulates: positively regulates cytokinesis
Child terms with annotated genes: positive regulation of mitotic cytokinesis (10); positive regulation of cytokinesis, actomyosin contractile ring assembly (6)
Aspect: biological process
Evidence codes: IBA biological aspect of ancestor; IGI genetic interaction; IMP mutant phenotype

Genes annotated directly (2):
- CDC14 (phosphoprotein phosphatase CDC14): involved in, IMP (occurs in cytoplasm) PMID:25371407; IBA
- EDE1 (Ede1p): involved in, IGI with INN1 PMID:25371407

Further genes annotated to more specific terms (9):
AIM44 APC2 CDH1 GLC7 REF2 RHO1 ROM2 TEM1 TUS1
